positive regulation of chondrocyte differentiation
Homo sapiens, Gene Ontology annotations

Any process that activates or increases the frequency, rate or extent of chondrocyte differentiation.

Identifier: GO:0032332
Synonyms: up regulation of chondrocyte differentiation; up-regulation of chondrocyte differentiation; upregulation of chondrocyte differentiation
Parent terms: is a regulation of chondrocyte differentiation; is a positive regulation of cell differentiation; is a positive regulation of cartilage development
Regulates: positively regulates chondrocyte differentiation
Child terms with annotated genes: positive regulation of chondrocyte development (1)
Aspect: biological process
Evidence codes: IBA biological aspect of ancestor; IDA direct assay; IEA electronic annotation; IMP mutant phenotype; ISS sequence or structural similarity; TAS traceable author statement

Genes annotated directly (11):
- ACVRL1 (activin A receptor like type 1): involved in, TAS PMID:19494318
- BMPR1B (bone morphogenetic protein receptor type 1B): involved in, ISS
- GDF5 (growth differentiation factor 5): involved in, IDA PMID:21976273; IDA PMID:24098149; IBA; IEA
- GDF6 (growth differentiation factor 6): involved in, IMP PMID:26643732
- HOXA11 (homeobox A11): involved in, ISS
- LOXL2 (lysyl oxidase like 2): involved in, ISS; IEA
- PKDCC (protein kinase domain containing, cytoplasmic): involved in, ISS; IEA
- SOX5 (SRY-box transcription factor 5): involved in, IDA PMID:21401405; IBA
- SOX6 (SRY-box transcription factor 6): involved in, IDA PMID:21401405; IBA
- SOX9 (SRY-box transcription factor 9): involved in, IMP PMID:20676705; IDA PMID:21401405; IBA; IEA
- ZBTB16 (zinc finger and BTB domain containing 16): involved in, IMP PMID:21547890

Genes annotated directly: involved in, IEA (6):
- BMP6 (bone morphogenetic protein 6)
- POR (cytochrome p450 oxidoreductase)
- PRKG2 (protein kinase cGMP-dependent 2)
- PTGER1 (prostaglandin E receptor 1)
- SMAD3 (SMAD family member 3)
- ZNF219 (zinc finger protein 219)

Further genes annotated to more specific terms (1):
SMAD7
